Organism: Homo sapiens
Source: Enrichr library BioPlex 2017
Set type: proteins that physically interact with the named protein or belong to its complex
Resource: http://bioplex.hms.harvard.edu/

Genes (11):
- VWA5A (von Willebrand factor A domain containing 5A)
- HCCS (holocytochrome c synthase)
- P2RX1 (purinergic receptor P2X 1)
- CCDC59 (coiled-coil domain containing 59)
- PNKD (PNKD metallo-beta-lactamase domain containing)
- RANBP6 (RAN binding protein 6)
- BRAF (B-Raf proto-oncogene, serine/threonine kinase)
- VTN (vitronectin)
- FBL (fibrillarin rRNA 2'-O-methyltransferase)
- MAF1 (MAF1 negative regulator of RNA polymerase III)
- PACC1 (proton activated chloride channel 1)

Gene list: ARMCX3
